# B4GALT1-congenital disorder of glycosylation

Organism: Homo sapiens
Source: GenCC gene-disease validity submissions

Genes (1):
- B4GALT1 (beta-1,4-galactosyltransferase 1): moderate (autosomal recessive, Ambry Genetics); strong (autosomal recessive, Labcorp Genetics (formerly Invitae)) PMID:9155011 PMID:11901181; supportive (autosomal recessive, Orphanet) PMID:20301507; strong (autosomal recessive, G2P) PMID:11901181 PMID:21920538; 2 more

Identifier: MONDO:0011772
